regulation of cellular response to growth factor stimulus
Xenopus tropicalis, Gene Ontology annotations

Any process that modulates the rate, frequency, or extent of a change in state or activity of a cell (in terms of movement, secretion, enzyme production, gene expression, etc.) as a result of a growth factor stimulus.

Identifier: GO:0090287
Parent terms: is a regulation of response to stimulus
Regulates: regulates cellular response to growth factor stimulus
Child terms with annotated genes: regulation of BMP signaling pathway (38); regulation of vascular endothelial growth factor receptor signaling pathway (4); regulation of fibroblast growth factor receptor signaling pathway (10); negative regulation of cellular response to growth factor stimulus (33); regulation of cellular response to vascular endothelial growth factor stimulus (2); regulation of cellular response to transforming growth factor beta stimulus (14)
Aspect: biological process
Evidence codes: IEA electronic annotation

Genes annotated directly (1):
- ints9 (integrator complex subunit 9): acts upstream of or within, IEA

Further genes annotated to more specific terms (66):
ark2c, bambi, bcl9l, cd63, cemip2, cer1, chrd, chrdl1, chrdl2, cited2, dstyk, dusp4, elapor2, fbxl15, fcgbp, flcn, fst, fstl1, fstl3, fstl5, glg1, gpc1, gpr155, hif1an, irx1,
kcp, ldlrad4, lemd3, LOC100493184, mmrn1, ngly1, nog, nog2, nog4, nrp1, pmepa1, pou5f3.2, rictor, rnf111, rspo2, shisa2, ski, skil, skor1, skor2, smurf1, smurf2, sostdc1, spart, spry1,
spry2, spry3, spry4, strap, sulf1, sulf2, tfap2b, tgfbr3, tmem204, twsg1, twsg2, usp15, vwc2, vwc2l, vwc2l.2, znf703
